# PLAG1 (PLAG1 zinc finger)

Organism: Homo sapiens
Source: DoRothEA, low-confidence levels D and E
Confidence scale: A (highest, curated) to E (lowest, predicted from motifs or co-expression)

Confidence E, positive mode of regulation (562):
AAMDC, ABCA5, ABCC11, ABCC6, ABCC8, ABHD8, ABI2, ABR, ABTB3, ACADL, ACHE, ACTN1, ADAMTS18, ADD3, ADGRL3, ADPRS, ADRA1D, ADSS1, AGAP2, AGAP3, AKAP9, ALDH1B1, ALDH3B2, ALG10B, ALG6,
ALOX15, AMER3, AMPD2, ANK3, ANKRD37, ANKRD46, ANKZF1, ANP32B, ANXA5, AP1G2, APBB1, ARHGAP12, ARHGAP19, ARHGAP22, ARHGAP40, ARHGEF1, ARHGEF16, ARHGEF17, ARID4B, ARMCX1, ARPC1B, ASB1, ASB3, ASTL, ATF7IP2,
ATP8B2, AUH, B3GALNT1, B3GNT7, BACE2, BAHD1, BAIAP2L2, BAIAP3, BAP1, BDNF, BICRA, BMF, BRD1, BRWD1, BRWD3, BUB1, C10orf53, C6orf15, C8orf44, C9orf43, CA4, CABP7, CACNA1F, CACNA2D2, CAMTA1,
CAPN12, CARMIL3, CASTOR1, CBX3, CCDC152, CCDC181, CCDC183, CCDC28A, CCL28, CCSAP, CD274, CD83, CDC25A, CDC42BPB, CDCA5, CDH15, CDK18, CDK5RAP3, CDSN, CECR2, CENPC, CEP126, CEP57, CERK, CERS1,
CFAP184, CFAP43, CFAP45, CFAP70, CHCHD7, CHD2, CHD7, CHST9, CIMIP1, CLEC2D, CLEC4F, CLHC1, CLIC1, CLIC5, CNIH2, CNN2, CNN3, CNOT6L, CNTN3, COA1, COL18A1, COL2A1, COL4A5, CORO2B, COX14,
COX4I2, CPAMD8, CPEB1, CPLANE1, CPNE5, CPSF4L, CPT1A, CRABP1, CREB3, CRIP1, CRIP2, CRLF1, CROT, CRYAB, CUL5, CXXC4, CYP2R1, CYP2W1, DACT2, DBNDD1, DCAF10, DCAF15, DCLRE1C, DCP2, DDR1,
DENND10, DEPP1, DGKD, DLGAP4, DMKN, DMTN, DNAJC22, DNMT3L, DOK5, DPEP1, DPF3, DPPA2, DRC4, EEA1, EEFSEC, EFHC1, EGLN2, EIF1, ELOA3DP, ELOA3P, EMILIN3, ENKD1, ENO2, EOLA1, EPG5,
EPHA4, EPHA5, EPHB2, ERCC5, ERLEC1, ERMARD, ETAA1, EXD3, EXT1, EYA4, FAH, FAM111A, FAM171A2, FAM193B, FAM47E, FAM76B, FAM9B, FANCL, FBLIM1, FBLN2, FBRS, FBXO3, FBXW7, FCHSD1, FGF17,
FIRRM, FKBP2, FKBP8, FLYWCH1, FN3K, FOSB, FOXP3, FRMD5, FURIN, FUT3, FYB1, GABRB2, GALNT14, GALNT7, GATA2, GATAD1, GCC2, GCK, GFI1B, GGPS1, GIPC1, GMEB2, GOLGA6L9, GPBP1, GPC3,
GPM6A, GPR108, GRAMD1C, GRIA2, GRIK2, GSAP, HARS1, HAUS4, HDAC10, HES6, HMBOX1, HMGB2, HNRNPA2B1, HPCAL4, HRK, HSPB2, HTRA1, ICA1L, ICOSLG, IFT172, IGF2, INPP5J, INSRR, IQSEC2, JMJD4,
JOSD1, KAT7, KCNH8, KCNMB3, KIAA0319L, KIAA1549L, KIF7, KLHL17, KLHL24, KLK10, KRT8, L3MBTL1, LAMP2, LARGE2, LCE1D, LCN12, LCN2, LDHB, LETM1, LGALS1, LGI4, LHPP, LIF, LIMS2, LMNA,
LONRF1, LOXHD1, LRFN3, LRP2BP, LRP5L, LRP8, LRRC72, LZTS2, MAGI2, MAN2A1, MANBA, MAP3K1, MAP3K11, MAP7D1, MAPK11, MBOAT2, MBTD1, MCCC1, MCEE, MDGA1, MEX3A, MFAP2, MIB2, MINDY2, MMD2,
MORN3, MPZ, MRGPRF, MSANTD1, MSI2, MTF2, MUC4, MXD3, MYO7A, MYOM3, MZB1, NAA16, NDRG2, NDUFA10, NEMP2, NEURL4, NFKBIB, NIBAN2, NIPSNAP3B, NKG7, NKTR, NLRP1, NOVA1, NPAS2, NPM1,
NPTX2, NR4A2, NRDE2, NWD2, ODF2L, OGA, OGT, OPA3, OPN1LW, OSGIN1, OVOL2, P2RY11, PADI4, PCDH9, PCMTD1, PCNX2, PDCD11, PDE3A, PDE7A, PDP1, PENK, PEX1, PGGHG, PHF21A, PHOX2B,
PHPT1, PIEZO1, PIK3AP1, PIK3IP1, PIK3R5, PKN1, PLCB4, PLD6, PLEKHA5, PLEKHA7, PLEKHG3, PLEKHG5, PLEKHH1, PLPP7, PLPPR3, PML, PNISR, POC1B, PODN, PPIL3, PPM1L, PPP1R9A, PPP2R5B, PTAR1, PTGFRN,
PTPN2, PTPN5, PTPRG, PTPRN, PUF60, QSOX2, R3HCC1, R3HCC1L, RAB11FIP4, RAB5B, RADX, RALGPS1, RANBP10, RBM11, RBM33, RCAN3, RCOR3, RECQL5, RELCH, REPS1, RFX3, RGS11, RHBDF1, RIC3, RIMS3,
RNASET2, RNF43, RPS27A, RSPH6A, RTEL1, RTTN, SAMD12, SBNO2, SCFD1, SCNN1G, SCRIB, SCRT1, SDC1, SDK1, SELENOV, SEMA4G, SEPSECS, SEPTIN4, SEPTIN9, SERPINA10, SESN1, SESN3, SF3B1, SF3B4, SGK2,
SH3BP2, SH3RF1, SH3TC1, SH3YL1, SHANK1, SHANK2, SHROOM2, SIGLEC1, SIK3, SLC12A4, SLC12A6, SLC12A7, SLC18B1, SLC19A1, SLC22A15, SLC23A1, SLC25A36, SLC44A1, SLC4A5, SLC68A1, SLC75A1, SLFNL1, SMARCA4, SMARCD1, SMTN,
SNHG28, SNX25, SOX13, SPATA6, SPEF2, SPICE1, SPRN, SRF, SRRM3, SRSF1, SSBP3, ST3GAL6, STOML1, STOX2, STRA6, STX11, STX16, SYCE1, SYCE1L, SYCE3, SYCP2, SYNPR, SYT2, TAMALIN, TBCC,
TES, TH, TMCC2, TMEM167B, TMEM210, TMEM243, TMEM9B, TNFRSF10A, TNFRSF13C, TNFRSF18, TNK2, TNRC6B, TOPAZ1, TP53, TP53INP1, TPPP3, TPRX1, TRAFD1, TRHDE, TRIM29, TRIM44, TRIM52, TRIM8, TSC2, TSNAXIP1,
TTC13, TTC17, TTC39A, TTLL3, TUBB3, TUBE1, TUBGCP6, TWIST2, UBE2N, UBXN7, UNC13D, UNC5C, USP16, VANGL2, VASP, VEZF1, VGLL2, VLDLR, VPREB3, VPS13C, VPS26A, VSTM5, WAS, WBP2NL, WDR17,
WDR19, WDR37, WDR54, WFDC12, WNK2, WNT5A, WNT5B, XIAP, XRCC1, YAF2, YWHAE, YWHAG, YWHAZ, ZBTB37, ZBTB7B, ZC2HC1A, ZC3H6, ZDHHC11, ZKSCAN1, ZMAT1, ZMIZ2, ZNF226, ZNF233, ZNF331, ZNF334,
ZNF517, ZNF596, ZNF639, ZNF711, ZNF717, ZNF736, ZNF780B, ZNF805, ZNF821, ZNF90, ZSCAN25, ZUP1
